GO term: oxoglutarate dehydrogenase complex
Species: Candida albicans SC5314
Database: Gene Ontology annotations
Description: A multi-enzyme complex that catalyzes the oxidative decarboxylation of alpha-ketoglutarate (also known as 2-oxoglutarate) to form succinyl-CoA. The complex comprises multiple copies of three enzymes referred to as E1, E2 and E3: oxoglutarate dehydrogenase (lipoamide) (E1), dihydrolipoamide S-succinyltransferase (E2) and dihydrolipoamide dehydrogenase (E3). Additional proteins may also be present.
Identifier: GO:0045252
Synonyms: alpha-ketoglutarate dehydrogenase complex; dihydrolipoamide S-succinyltransferase complex; KGDHC
Parent terms: is a tricarboxylic acid cycle heteromeric enzyme complex; is a alpha-ketoacid dehydrogenase complex; is a transferase complex
Aspect: cellular component
Evidence codes: IBA biological aspect of ancestor; IEA electronic annotation

Genes annotated directly (4):
- CAALFM_C502190CA (mitochondrial 37S ribosomal protein YMR31): part of, IBA
- KGD1 (alpha-ketoglutarate dehydrogenase): part of, IBA
- KGD2 (alpha-ketoglutarate dehydrogenase): part of, IEA
- LPD1 (dihydrolipoyl dehydrogenase): part of, IBA
